GO0048808 male genitalia morphogenesis
Mus musculus, miEAA, miRWalk GO mature

microRNAs (4):
- mmu-miR-17-5p
- mmu-miR-31-5p
- mmu-miR-425-5p
- mmu-miR-503-5p
